Organism: Homo sapiens
Source: miEAA, NPInter mature

microRNAs (14):
- hsa-miR-93-3p
- hsa-miR-29b-1-5p
- hsa-miR-378a-5p
- hsa-miR-623
- hsa-miR-185-3p
- hsa-miR-941
- hsa-miR-149-3p
- hsa-miR-128-3p
- hsa-miR-18b-3p
- hsa-miR-642a-5p
- hsa-miR-593-3p
- hsa-miR-18a-3p
- hsa-miR-570-3p
- hsa-miR-624-3p

microRNA set: EIF4H
